# SULFINPYRAZONE

Organism: Homo sapiens
Source: Harmonizome dataset DGIdb Drug Targets 2026
Set type: drug
Association: protein-drug associations by data aggregation and curation
Measurement: association by data aggregation

A pyrazolidine that has formula C23H20N2O3S. (Chemical Entities of Biological Interest Ontology, CHEBI_9342)

Genes (11):
SLC22A12, UGT1A9, ABCC1, FPR1, ABCC2, HPGD, KDM4E, ALDH1A1, VDR, EHMT2, CYP3A4

Link: https://dgidb.org/results?searchType=drug&searchTerms=SULFINPYRAZONE
